Organism: Homo sapiens
Source: ChEA3 tissue library, urinary
Content: genes co-expressed with the factor in samples of this tissue

Co-expressed genes (300):
RIOX1, C6orf47, E2F4, RAB1B, MBLAC1, RP11-81A22.5, GFER, TMEM102, WASHC2FP, ZNRF2P2, FAM86HP, SPNS1, GPS2, RP11-104G3.2, RP11-96L14.7, RP11-403F21.4, PTCHD3P1, AC213203.1, TSTD3P, FAM86FP, AC245100.1, KRTAP5-2, RNF26, RP11-274B21.12, AP002884.2,
RPSAP41, TRIOBP, OVCA2, MIPEPP3, LA16C-306E5.2, RP11-27I1.4, AC023908.1, NRN1L, SMURF2P1, RPL23AP53, C16orf46, RP4-614O4.11, NEURL4, FADD, BTNL10P, REP15, ATG101, CCL27, FAM187B2P, RP11-77K12.5, AGAP10P, RP11-123K3.4, CH17-13I23.3, IDSP1, ZSWIM9,
RP11-508N22.9, LGALS9DP, PFN1P3, ZBTB45P1, RP11-403P17.5, DEFB109D, SPTLC1P1, RP11-343C2.9, PPP1R2P1, SIGLEC22P, RP11-505K9.4, AC018804.6, BMS1P21, RP1-37E16.12, RP11-134G8.6, RP11-108M9.5, MRPS31P4, RP11-301M17.1, RP11-885B4.2, ZCCHC18, FAM238A, H3P4, RP1-302G2.5, RP11-369J21.13, CATSPERZ,
RP11-382B18.5, ZBTB32, CTD-2313N18.7, TBC1D26, CTXN2, GLUD1P3, HCG27, CTD-2285G11.1, RP5-937E21.8, RP11-1223D19.2, RP11-402G3.5, CCDC192, RP3-465N24.5, PARP4P3, RP11-402G3.3, RP11-193F5.4, AC016582.2, ENPP7P1, RP11-23J9.7, AC005779.2, ALX3, RP11-763B22.3, AC090958.5, WDR24, AC131097.4,
KDM8, PGBD4P3, AC130709.1, RP11-727A23.1, OR52H2P, TRGV2, MRPL35P3, TRGV1, RFPL1, BMS1P7, TEX21P, AC243587.1, HMGN2P5, RP11-795F19.5, STRIP1, HCG22, RP11-236F9.2, ANTXRLP1, ZNF705A, SYNJ2BP-COX16, RP11-403I13.9, PKD1L3, RP11-506K19.1, SUGT1P1, OGFOD2,
CYP4F25P, ABHD16A, RP11-322E11.6, RP11-474N8.9, AC055876.1, IGHE, PFN1P4, RP11-407P15.1, RP11-274B21.13, GS1-259H13.13, TDH, PFN1P6, AC093724.2, RP11-586K12.13, SRP54-AS1, XX-FW81066F1.2, RP11-303G3.6, DEFB109B, MBL1P, NUP210P3, RP11-73B2.6, ZNF705EP, KCNK4, VPS11, C1QTNF9B,
RPS10P2, AK1, ZNF57, GOLGA8M, SAPCD1, ZNF205, RP11-145E5.5, GLUD1P2, CTC-295J13.3, MRPL36, RP11-404P21.9, SPDYE12, ADAM21, BRD3OS, FAM90A1, MISFA, AP003419.11, AC010547.9, RAB40AL, NAA60, OR52V1P, TRGV3, OR5AH1P, PHF24, DEXI,
RP11-266K4.1, TZMP1, C3orf80, RP11-119F19.4, RP11-472I20.5, C14orf180, SELENON, INCA1, ST7, CCNQ, GPR146, IFNWP19, ANG, PDE4DIPP4, RP11-157L3.6, RP11-84A14.6, RP11-23J9.6, RP11-12A20.11, AC007272.3, SPDYE18, ATE1OSP, BEND3P3, BMS1P12, RP11-697N18.3, RP11-727A23.8,
CTD-2666L21.1, TEX12, HSFY2, ANOS2P, SERGEF, RAB3A, ORAI3, GPR79P, RP11-903H12.5, RP11-756A22.7, RP11-58C22.1, MICE, PFN1P8, RPL13AP7, GCSHP3, XXBAC-BPG181B23.6, RPS4XP16, RP11-1221G12.2, RP11-119D9.4, CR848007.2, ZNF174, RP11-98L12.2, RPS21P4, RNASE4, FAM187A,
FAM90A2P, TSSK2, OR5BK1P, ULK4P2, RP11-50E11.2, CYP2G1P, RP11-262H14.11, BLID, CHMP4A, IFITM4P, NPPA, INHCAP, TEN1, OR6E1P, RAET1G, PPP1R9B, LMO7DN, EEF1DP2, RP11-244K5.6, TPTE2P3, RP11-453E17.3, OR2A1, RPL23AP51, CHRM1, THTPA,
TMEM256-PLSCR3, RP11-340E6.1, ESRRAP2, RP11-100G15.10, PGA5, NDUFV2P1, DEFB109A, HLA-J, RP11-214K3.25, NINJ2, AC092835.2, BAHD1, TRBV27, RP11-848G14.2, RP11-605P22.1, RNASE3, AC027682.1, ARSLP1, RP11-475I24.9, RP11-478C6.2, RP11-551L14.8, ULK4P1, RP13-33H18.1, CKS1BP7, NKX6-2,
TMEM191A, AC018735.1, FAM86C1P, GLUD1P6, PELI3, TP53TG3D, MBL3P, SMIM10L2B, PIK3R6, AC241585.1, RP3-511B24.5, AC144568.4, RP11-55J15.2, RP5-875O13.6, ZDHHC4, SULT1A3, RPL23AP34, RPL23AP1, RP11-529I21.2, HMGN2P28, RP11-10K17.3, AC004381.8, RP3-461F17.3, TRGV5, HNRNPA1P7

Transcription factor: ZBTB45 (zinc finger and BTB domain containing 45)
